Organism: Homo sapiens
Source: Harmonizome dataset GO Biological Process Annotations
Set type: biological process
Association: gene-biological process associations from curated gene annotations
Measurement: association by literature curation

Genes (28):
ADAMTS13, ALAD, ARG1, CCL11, CITED1, CORO1A, DCSTAMP, FASN, GATA3, HSP90AB1, HSPA5, IL1RN, IL24, IMPDH2, JAK3, KEAP1, LEF1, MCM2, MRC1, NFIL3, PML, RPL3, SHPK, STAT5B, TCF7,
TUBA1B, XBP1, XCL1

Gene set: response to interleukin-4
Any process that results in a change in state or activity of a cell or an organism (in terms of movement, secretion, enzyme production, gene expression, etc.) as a result of an interleukin-4 stimulus. (Gene Ontology, GO_0070670)
Link: http://amigo.geneontology.org/amigo/term/GO:0070670
